Cell type: Oligodendrocytes, Brain
Species: Danio rerio
Database: singleCellBase
Papers: Neuron-glia interaction through Serotonin-BDNF-NGFR axis enables regenerative neurogenesis in Alzheimer model of adult zebrafish brain | Emergence of Neuronal Diversity during Vertebrate Brain Development
Tissue: Brain

Markers, PMID 31905199 (2):
- aplnrb (apelin receptor b)
- olig2 (oligodendrocyte lineage transcription factor 2)

Markers, PMID 33068532 (1):
mbpa
